# cardiac cell fate determination

Organism: Homo sapiens
Source: Gene Ontology annotations
Aspect: biological process
Evidence codes: IDA direct assay; IEA electronic annotation; IMP mutant phenotype; ISS sequence or structural similarity

The process involved in cardiac cell fate commitment. Once determination has taken place, a cell becomes committed to differentiate down a particular pathway regardless of its environment.

Genes annotated directly (4):
- MESP1 (mesoderm posterior bHLH transcription factor 1): involved in, ISS; IEA
- SOX17 (SRY-box transcription factor 17): involved in, IMP PMID:19736317
- ISL1 (ISL LIM homeobox 1): involved in, IDA PMID:19571884
- POU5F1 (POU class 5 homeobox 1): involved in, IDA PMID:19736317

Identifier: GO:0060913
Parent terms: is a cell fate determination; part of cardiac cell fate commitment
